# MP_DECREASED_VESTIBULAR_HAIR_CELL_STEREOCILIA_NUMBER

Organism: Mus musculus
Source: MSigDB 2026.2.Mm, Mammalian Phenotype Ontology

decreased number of the nonmotile, actin-filled specialized microvilli (stereocilia) normally arrayed on vestibular hair cells in a staircase-like pattern

Members (7):
Myo7a Cib2 Bmp4 Itga8 Cib3 Atf2 Otog

Exact source: MP:0004517
